microRNA set: alpha-mannosidase activity (GO:0004559)
Species: Homo sapiens
Database: miEAA, GO Annotations indirect mature

microRNAs (143):
hsa-miR-1297, hsa-miR-378a-5p, hsa-miR-6781-3p, hsa-miR-520a-3p, hsa-miR-6821-3p, hsa-miR-4701-5p, hsa-miR-6736-3p, hsa-miR-512-3p, hsa-miR-302e, hsa-miR-4476, hsa-miR-93-5p, hsa-miR-125a-3p, hsa-miR-3910, hsa-miR-6876-5p, hsa-miR-4775, hsa-miR-484, hsa-miR-6757-5p, hsa-miR-6131, hsa-miR-4715-3p, hsa-miR-622, hsa-miR-302c-3p, hsa-miR-92a-3p, hsa-miR-6790-3p, hsa-miR-4498, hsa-miR-3187-3p,
hsa-miR-150-5p, hsa-miR-548s, hsa-miR-588, hsa-miR-4283, hsa-miR-186-3p, hsa-miR-4735-5p, hsa-miR-1245a, hsa-miR-17-5p, hsa-miR-4633-5p, hsa-miR-502-5p, hsa-miR-149-5p, hsa-miR-6752-3p, hsa-miR-26a-5p, hsa-miR-5089-5p, hsa-miR-520h, hsa-miR-3170, hsa-miR-4435, hsa-miR-2115-5p, hsa-miR-6513-3p, hsa-miR-4433b-3p, hsa-miR-6813-3p, hsa-miR-3663-5p, hsa-miR-640, hsa-miR-188-3p, hsa-miR-520g-3p,
hsa-miR-5697, hsa-miR-764, hsa-miR-4781-3p, hsa-miR-106a-5p, hsa-miR-6744-3p, hsa-miR-27b-3p, hsa-miR-185-3p, hsa-miR-4722-3p, hsa-miR-106b-5p, hsa-miR-212-5p, hsa-miR-548p, hsa-miR-3667-3p, hsa-miR-519d-3p, hsa-miR-532-5p, hsa-miR-3714, hsa-miR-4700-5p, hsa-miR-6848-3p, hsa-miR-373-3p, hsa-miR-4731-5p, hsa-miR-520c-3p, hsa-miR-3120-3p, hsa-miR-302d-3p, hsa-miR-8089, hsa-miR-4755-3p, hsa-miR-526b-5p,
hsa-miR-26b-5p, hsa-miR-6816-3p, hsa-miR-619-5p, hsa-miR-372-3p, hsa-miR-513a-5p, hsa-miR-637, hsa-miR-4492, hsa-miR-302b-3p, hsa-miR-6855-5p, hsa-miR-205-3p, hsa-miR-192-5p, hsa-miR-6843-3p, hsa-miR-3934-5p, hsa-miR-6810-3p, hsa-miR-4680-5p, hsa-miR-6727-3p, hsa-miR-6506-5p, hsa-miR-5589-5p, hsa-miR-744-5p, hsa-miR-4757-5p, hsa-miR-4521, hsa-miR-3652, hsa-miR-520e-3p, hsa-miR-1252-5p, hsa-miR-92b-3p,
hsa-miR-193b-5p, hsa-miR-1224-3p, hsa-miR-526b-3p, hsa-miR-124-3p, hsa-miR-4667-5p, hsa-miR-20a-5p, hsa-miR-506-3p, hsa-miR-590-3p, hsa-miR-6878-3p, hsa-miR-5001-5p, hsa-miR-520b-3p, hsa-miR-6890-5p, hsa-miR-1468-3p, hsa-miR-32-5p, hsa-miR-7155-5p, hsa-miR-215-5p, hsa-miR-4465, hsa-miR-4489, hsa-miR-6778-3p, hsa-miR-320a-3p, hsa-miR-8079, hsa-miR-3149, hsa-miR-520d-3p, hsa-miR-2682-3p, hsa-miR-545-3p,
hsa-miR-3189-3p, hsa-miR-6859-5p, hsa-miR-576-3p, hsa-miR-3916, hsa-miR-4716-5p, hsa-miR-4430, hsa-miR-27a-3p, hsa-miR-762, hsa-miR-219b-5p, hsa-miR-4700-3p, hsa-miR-30a-5p, hsa-miR-6801-3p, hsa-miR-3125, hsa-miR-20b-5p, hsa-miR-4433a-3p, hsa-miR-302a-3p, hsa-miR-197-3p, hsa-miR-411-5p
